# MYBBP1A (MYB binding protein 1a)

Organism: Homo sapiens
Source: TFLink, small- and large-scale evidence

Targets (1):
SFTPB
